Disease: Hypercholesterolemia
Species: Mus musculus
Database: Rat Genome Database disease ontology annotations
Description: A condition with abnormally high levels of CHOLESTEROL in the blood. It is defined as a cholesterol value exceeding the 95th percentile for the population.
Identifier: DOID:9000808
Synonyms: elevated cholesterol; Elevated Cholesterols; High Cholesterol Level; High Cholesterol Levels; Hypercholesteremia; Hypercholesteremias
Parent terms: is a familial hyperlipidemia
Child terms with annotated genes: sitosterolemia (2); familial hypercholesterolemia (60); Hypomagnesemia, Hypertension, and Hypercholesterolemia, Mitochondrial (1)
Evidence codes: IAGP association of genotype and phenotype; IDA direct assay; IEP expression pattern; IMP mutant phenotype; ISO sequence orthology

Genes annotated directly (169):
- Abca1: ISO from GAD PMID:15118671; ISO from CTD PMID:22022523; ISO PMID:24619822
- Abcb11: IDA PMID:21726512
- Abcb4: ISO from ClinVar PMID:17726488
- Abcg5: ISO from ClinVar PMID:11138003
- Abcg8: ISO PMID:15816807
- Acadm: ISO from ClinVar PMID:11346377
- Acat2 (acetyl-Coenzyme A acetyltransferase 2): IMP PMID:11100118
- Acd: ISO from ClinVar PMID:28492532
- Adamts2: ISO from ClinVar PMID:28492532
- Aebp1 (AE binding protein 1): ISO from ClinVar PMID:28492532
- Alpl: ISO PMID:17403193
- Apoa1: ISO PMID:16309370; ISO from ClinVar PMID:25741868
- Apob: ISO from ClinVar PMID:10388479; ISO from CTD PMID:1600334; ISO PMID:16581047
- Apoc2: susceptibility, ISO PMID:8490626
- Apoc3: ISO PMID:2879788
- Apoe: IMP PMID:1411543; ISO from CTD PMID:11397713; ISO PMID:28808185 | severity, ISO PMID:21357213 | susceptibility, ISO PMID:17217375
- Atm: susceptibility, IMP PMID:15863839
- Atp7b: ISO from ClinVar PMID:18373411
- Btd: ISO from ClinVar PMID:10206677
- Card11: ISO from ClinVar PMID:28492532
- Casp3: ISO PMID:24484682
- Casp9: ISO PMID:24484682
- Ccdc78: ISO from ClinVar PMID:25741868
- Cd36: ISO PMID:10946357
- Cd40: ISO PMID:21574786 | treatment, ISO PMID:21574786
- Cd40lg: ISO PMID:21574786 | treatment, ISO PMID:18787388; ISO PMID:26950185
- Ces1d: ISO from CTD PMID:12773168
- Chek2: ISO from ClinVar PMID:10617473
- Chrnb2: ISO from ClinVar PMID:26467025
- Clcn1: ISO from ClinVar PMID:10737121
- Col12a1: ISO from ClinVar PMID:25741868
- Col1a2: ISO from ClinVar PMID:25741868
- Col2a1: ISO from ClinVar PMID:28492532
- Col3a1: ISO from CTD PMID:21852083; ISO from ClinVar PMID:25741868
- Col4a1: ISO from ClinVar PMID:17078022
- Col5a1 (collagen, type V, alpha 1): ISO from ClinVar PMID:19344236
- Cpb2: ISO PMID:16123492
- Cr2: ISO from ClinVar PMID:28492532
- Csf1: ISO PMID:9158105
- Ctf1: ISO from CTD PMID:21803294
- Ctla4: ISO from ClinVar PMID:27908448
- Ctnna1: ISO from ClinVar PMID:28492532
- Cyp1b1: ISO from ClinVar PMID:10655546
- Cyp4f14: ISO from ClinVar PMID:25741868
- Cyp51: ISO PMID:16472823
- Cyp7a1 (cytochrome P450, family 7, subfamily a, polypeptide 1): ISO PMID:16472823; ISO from CTD PMID:8245718
- Dmd: ISO from ClinVar PMID:25741868
- Dock8: ISO from ClinVar PMID:28492532
- Ears2 (glutamyl-tRNA synthetase 2, mitochondrial): ISO from ClinVar PMID:22492562
- Edn1 (endothelin 1): ISO from CTD PMID:15486036
- Ehmt1: ISO from ClinVar PMID:19264732
- Eng: IEP PMID:17901886 | treatment, IDA PMID:17901886
- Etfb: ISO from ClinVar PMID:28492532
- Ext2: ISO from ClinVar PMID:25741868
- Fancg: ISO from ClinVar PMID:25741868
- Fbn1: ISO from ClinVar PMID:10486319
- Fbn2: ISO from ClinVar PMID:24033266
- Fbxw4: ISO from ClinVar PMID:25741868
- Fgf2: ISO PMID:15491965
- Fh1: ISO from ClinVar PMID:11865300
- Flna: ISO from ClinVar PMID:25741868
- Fpr1: ISO from ClinVar PMID:28492532
- G6pdx: treatment, ISO PMID:21966115
- Gfer: ISO from ClinVar PMID:25741868
- Gjb2: ISO from ClinVar PMID:10376574
- Gpr17: ISO from CTD PMID:34144038
- Gsr: treatment, ISO PMID:24120393; ISO PMID:24770475
- Haao: treatment, IMP PMID:31589306
- Hadhb: ISO from ClinVar PMID:25741868
- Hbb-b1: ISO from ClinVar PMID:11830454
- Hmbs: ISO PMID:2809566
- Hmgcr (3-hydroxy-3-methylglutaryl-Coenzyme A reductase): IEP PMID:25168180; ISO PMID:1611649; ISO PMID:17250646; 2 more
- Hnf1a: ISO from ClinVar PMID:25741868
- Hnf4a: resistance, ISO PMID:16804065
- Hp: ISO PMID:16944942
- Hspd1: ISO PMID:12921987
- Icam1: ISO from CTD PMID:14602771
- Idua: ISO from ClinVar PMID:11735025
- Il1b: ISO PMID:17330503
- Itga7: ISO from ClinVar PMID:25741868
- Itgam: ISO PMID:18676132; ISO from ClinVar PMID:25741868
- Itgb2: ISO from ClinVar PMID:28492532
- Itih4: ISO from ClinVar | susceptibility, ISO PMID:14661079
- Kcnq1: ISO from ClinVar PMID:12051962
- Kif11: ISO from ClinVar PMID:28492532
- Ldlr: IEP PMID:20028367; ISO from ClinVar PMID:10064736; ISO PMID:16741953; 5 more
- Ldlrap1: ISO from ClinVar PMID:11326085; ISO PMID:15599766
- Lep: ISO PMID:22948215; ISO from CTD PMID:25086370
- Lig4: ISO from ClinVar PMID:28492532
- Lipc: IAGP PMID:11279518; ISO PMID:6340423; ISO PMID:7830494
- Lpl: ISO from CTD PMID:21852083
- Lss: IEP PMID:25168180
- Man2b1: ISO from ClinVar PMID:28492532
- Max: ISO from ClinVar PMID:25741868
- Mif: ISO PMID:9158105
- Mir223: IMP PMID:25246565
- Mpo: ISO from ClinVar PMID:15108282
- Msh6: ISO from ClinVar PMID:17531815
- mt-Co1: ISO from ClinVar PMID:15647368
- mt-Nd1: ISO from ClinVar PMID:25741868
- Mvd: IEP PMID:25168180
- Mybpc3: ISO from ClinVar PMID:16199547
- Mylk: ISO from CTD PMID:21052790
- Myo1e: ISO from ClinVar PMID:28492532
- Ncf1: ISO from CTD PMID:14871415
- Nf1: ISO from ClinVar PMID:10678181
- Nhej1: ISO from ClinVar PMID:28492532
- Nlrp3: ISO from ClinVar PMID:11687797
- Nod2 (nucleotide-binding oligomerization domain containing 2): ISO from ClinVar PMID:11385576
- Notch1 (notch 1): ISO from ClinVar PMID:15472075
- Notch3 (notch 3): ISO from ClinVar PMID:11102981
- Nox1: ISO from CTD PMID:20832062
- Npc1l1: IAGP PMID:15671032
- Npr2: ISO from ClinVar PMID:28492532
- Npy: ISO PMID:11689216
- Nr4a1: ISO PMID:24722447
- Nr4a3: ISO from CTD PMID:16005304
- Opa1: ISO from ClinVar PMID:25741868
- Opa3: ISO from ClinVar PMID:25741868
- Opn1sw: ISO from ClinVar PMID:28492532
- Otog: ISO from ClinVar PMID:25741868
- Palb2: ISO from ClinVar PMID:21409391
- Pappa: ISO PMID:14661010; ISO PMID:15531533
- Pcsk9: ISO from CTD PMID:12730697; ISO from ClinVar PMID:16183066
- Pdlim3: ISO from ClinVar PMID:24033266
- Pik3cd: ISO from ClinVar PMID:25741868
- Plcg2: ISO from ClinVar PMID:25741868
- Pole: ISO from ClinVar PMID:28492532
- Pon1 (paraoxonase 1): ISO from CTD PMID:16229851
- Prdm16 (PR domain containing 16): ISO from ClinVar PMID:24033266
- Prkar1a: ISO from ClinVar PMID:25741868
- Psmg2: ISO from ClinVar PMID:28492532
- Pycr1: ISO from ClinVar PMID:25741868
- Rpgrip1l: ISO from ClinVar PMID:28492532
- Rps20: ISO from ClinVar PMID:17576681
- Ryr1: ISO from ClinVar PMID:25741868
- Ryr2: ISO from ClinVar PMID:23861362
- Scap: ISO PMID:16741953
- Scarb1: IMP PMID:15967843
- Scn4a: ISO from ClinVar PMID:1310898
- Scn5a: ISO from ClinVar PMID:16199547
- Sdhd: ISO from ClinVar PMID:25741868
- Sele: ISO from CTD PMID:14602771
- Serpinf2: ISO PMID:1384011
- Slc20a2: ISO from ClinVar PMID:16199547
- Slc2a1: ISO from ClinVar PMID:25741868
- Slc2a10: ISO from ClinVar PMID:17935213
- Slc39a13: ISO from ClinVar PMID:28492532
- Slc6a8: ISO from ClinVar PMID:25741868
- Smad3: ISO from ClinVar PMID:25741868
- Smarcal1: ISO from ClinVar PMID:11799392
- Soat2: susceptibility, IMP PMID:11100118
- Sqle: IEP PMID:25168180
- Srebf1: ISO PMID:16741953
- Srebf2: ISO from ClinVar; ISO PMID:11950857; ISO PMID:15547298; 2 more
- Stat2: ISO from ClinVar PMID:28492532
- Stk11: ISO from ClinVar PMID:25741868
- Sucla2: ISO from ClinVar PMID:25741868
- Tlk2: ISO from ClinVar PMID:25741868
- Tlr2: ISO PMID:26497845
- Tlr4: ISO PMID:26497845
- Tnfrsf13b (tumor necrosis factor receptor superfamily, member 13b): ISO from ClinVar PMID:16007086
- Ttn: ISO from ClinVar PMID:25741868
- Ung: ISO from ClinVar PMID:17029639
- Vcam1 (vascular cell adhesion molecule 1): ISO from CTD PMID:14602771
- Vegfa: ISO PMID:15491965
- Vldlr: IDA PMID:8636110
- Wrn: ISO from ClinVar PMID:25741868
- Yars2: ISO from ClinVar PMID:25741868

Genes annotated directly: ISO from ClinVar (8):
- Hspb1 (heat shock protein family B (small) member 1)
- Scaf1 (SR-related CTD-associated factor 1)
- Kras (Kras proto-oncogene, GTPase)
- Umod (uromodulin)
- Efcab5 (EF-hand calcium binding domain 5)
- Hnrnpu (heterogeneous nuclear ribonucleoprotein U)
- Ppp1r17 (protein phosphatase 1, regulatory subunit 17)
- Ash1l (ASH1 like histone lysine methyltransferase)

Further genes annotated to more specific terms (53):
- Fnta (farnesyltransferase, CAAX box, alpha)
- Ephx2 (epoxide hydrolase 2, cytoplasmic)
- Inpp5f (inositol polyphosphate-5-phosphatase F)
- Cckbr (cholecystokinin B receptor)
- Gk (glycerol kinase)
- St6galnac1 (ST6 (alpha-N-acetyl-neuraminyl-2,3-beta-galactosyl-1,3)-N-acetylgalactosaminide alpha-2,6-sialyltransferase 1)
- Oxsm (3-oxoacyl-ACP synthase, mitochondrial)
- Abca5 (ATP-binding cassette, sub-family A member 5)
- Plcb4 (phospholipase C, beta 4)
- Rbp4 (retinol binding protein 4, plasma)
- Ocrl (OCRL, inositol polyphosphate-5-phosphatase)
- Lactb (lactamase, beta)
- Dgkg (diacylglycerol kinase, gamma)
- Pik3c2g (phosphatidylinositol-4-phosphate 3-kinase catalytic subunit type 2 gamma)
- Atg4d (autophagy related 4D, cysteine peptidase)
- Stap1 (signal transducing adaptor family member 1)
- Bpnt1 (3'(2'), 5'-bisphosphate nucleotidase 1)
- Apoa2 (apolipoprotein A-II)
- Smarca4 (SWI/SNF related, matrix associated, actin dependent regulator of chromatin, subfamily a, member 4)
- Mib1 (MIB E3 ubiquitin protein ligase 1)
- Pla1a (phospholipase A1 member A)
- Hacl1 (2-hydroxyacyl-CoA lyase 1)
- St6galnac5 (ST6 (alpha-N-acetyl-neuraminyl-2,3-beta-galactosyl-1,3)-N-acetylgalactosaminide alpha-2,6-sialyltransferase 5)
- Sptlc2 (serine palmitoyltransferase, long chain base subunit 2)
- Agk (acylglycerol kinase)
- Rchy1 (ring finger and CHY zinc finger domain containing 1)
- Ffar1 (free fatty acid receptor 1)
- Agmo (alkylglycerol monooxygenase)
- Mbtps2 (membrane-bound transcription factor peptidase, site 2)
- Samd8 (sterile alpha motif domain containing 8)
- Gpd1 (glycerol-3-phosphate dehydrogenase 1 (soluble))
- Ghr (growth hormone receptor)
- Pikfyve (phosphoinositide kinase, FYVE type zinc finger containing)
- Spty2d1 (SPT2 chromatin protein domain containing 1)
- Napepld (N-acyl phosphatidylethanolamine phospholipase D)
- Olr1 (oxidized low density lipoprotein (lectin-like) receptor 1)
- Slc27a2 (solute carrier family 27 (fatty acid transporter), member 2)
- Mefv (Mediterranean fever)
- Abca8b (ATP-binding cassette, sub-family A member 8b)
- Plekha5 (pleckstrin homology domain containing A5)
- Plekha3 (pleckstrin homology domain containing A3)
- Pon2 (paraoxonase 2)
- Atp8a1 (ATPase phospholipid transporting 8A1)
- Uggt1 (UDP-glucose glycoprotein glucosyltransferase 1)
- Zglp1 (zinc finger, GATA-like protein 1)
- Esco2 (establishment of sister chromatid cohesion N-acetyltransferase 2)
- Dgkh (diacylglycerol kinase, eta)
- Agpat5 (1-acylglycerol-3-phosphate O-acyltransferase 5)
- mt-Ti (tRNA isoleucine, mitochondrial)
- Pip5k1b (phosphatidylinositol-4-phosphate 5-kinase, type 1 beta)
- Pibf1 (progesterone immunomodulatory binding factor 1)
- Inpp4b (inositol polyphosphate-4-phosphatase, type II)
- Serpine1 (serine (or cysteine) peptidase inhibitor, clade E, member 1)
